# Hemoglobin-expressing vascular cells, Brain

Organism: Mus musculus
Source: singleCellBase
Tissue: Brain

Markers, PMID 31551601 (1):
- Cldn5 (claudin 5)

Papers: Single-cell transcriptomic profiling of the aging Mouse brain
